regulation of actin cytoskeleton organization
Candidozyma auris, Gene Ontology annotations

Any process that modulates the frequency, rate or extent of the formation, arrangement of constituent parts, or disassembly of cytoskeletal structures comprising actin filaments and their associated proteins.

Identifier: GO:0032956
Synonyms: regulation of actin cytoskeleton organisation
Parent terms: is a regulation of actin filament-based process; is a regulation of cytoskeleton organization
Regulates: regulates actin cytoskeleton organization
Child terms with annotated genes: regulation of actin filament length (4); regulation of actomyosin structure organization (1); regulation of actin filament organization (4)
Aspect: biological process
Evidence codes: IEA electronic annotation

Genes annotated directly: acts upstream of or within, IEA (5):
- B9J08_000748
- B9J08_002829
- RHO1 (Rho family GTPase RHO1)
- ELM1
- B9J08_003206

Further genes annotated to more specific terms (4):
B9J08_000067 B9J08_000810 CJI97_000811 CJI97_002484
